Organism: Rattus norvegicus
Source: Rat Genome Database Pathway Ontology annotations
Evidence codes: ISO sequence orthology

Genes annotated directly (1):
- Ace (angiotensin I converting enzyme): ISO from SMPDB

Pathway: ramipril pharmacokinetics pathway
The pathway of processing - absorption, distribution, metabolism or elimination - of ramipril, an ACE inhibitor. Genetic variations can result in changes in the availability of the drug.
Identifier: PW:0001711
Parent terms: is a ACE inhibitor pharmacokinetics pathway; is a ramipril drug pathway
